GO term: negative regulation of protein localization to endosome
Species: Homo sapiens
Database: Gene Ontology annotations
Description: Any process that stops, prevents or reduces the frequency, rate or extent of protein localization to endosome.
Identifier: GO:1905667
Synonyms: down regulation of protein localisation in endosome; down regulation of protein localization in endosome; down regulation of protein localization to endosome; down-regulation of protein localisation in endosome; down-regulation of protein localization in endosome; down-regulation of protein localization to endosome
Parent terms: is a negative regulation of protein localization; is a regulation of protein localization to endosome
Regulates: negatively regulates protein localization to endosome
Aspect: biological process
Evidence codes: IDA direct assay

Genes annotated directly (1):
- ANKRD13A (ankyrin repeat domain 13A): involved in, IDA (has input EGFR) PMID:22298428
